Phlebotomus ariasi: curated Gene Ontology annotations
Source: UniProt-GOA
Evidence codes: ISS sequence or structural similarity

calcium-dependent ATPase activity (molecular function, GO:0030899)
- SP01 (Apyrase): enables, ISS

nucleoside diphosphate phosphatase activity (molecular function, GO:0017110)
- SP01: enables, ISS
